GO term: alcohol dehydrogenase (NAD+) activity
Species: Candida parapsilosis CDC317
Database: Gene Ontology annotations
Description: Catalysis of the reaction: an alcohol + NAD+ = an aldehyde or ketone + NADH + H+.
Identifier: GO:0004022
Synonyms: aldo-keto reductase (NAD) activity
Parent terms: is a alcohol dehydrogenase [NAD(P)+] activity
Child terms with annotated genes: indole-3-acetaldehyde reductase (NADH) activity (1)
Aspect: molecular function
Evidence codes: IEA electronic annotation

Genes annotated directly (1):
- ADH1 (Adh1p): enables, IEA

Further genes annotated to more specific terms (1):
CPR-C1
